Gene set: DU145-DIGE-notWT-CIAc12 and CICc12
Species: Homo sapiens
Database: Enrichr library Enrichr Users Contributed Lists 2020
Set type: gene lists contributed by users
Resource: https://maayanlab.cloud/Enrichr

Genes (275):
TMEM14EP, DRAP1, ACOX1, IVNS1ABP, NELFE, TRMT1L, TIMELESS, UBE2C, HOOK3, GPAA1, RNF114, TOR4A, IRF2BP1, LRSAM1, SCAMP1, CRNKL1, PSME4, BRCC3, PPM1B, SUN2, SERPINB4, RBMS1, CHMP7, TMEM109, PKN2,
CCDC22, MB21D2, PAM, KDELR1, PIGK, AP1S1, EPN1, ADNP, TELO2, FUCA2, SEMA3C, BLOC1S6, TRMT11, PPCDC, ASB6, DNAJB6, GTF2E2, NEO1, CLIC3, ATG9A, KRAS, ATP6V1E2, UQCC1, MICU2, PREB,
SF3B5, MYO6, PDXDC1, GNE, KRT83, MRPL17, VPS37B, GSTZ1, GPATCH4, SLC35F6, MAPKAP1, IGLL5, LAMTOR3, MET, HTATSF1, ARID2, FNDC3B, AKT1, BIRC2, WRAP53, CKS2, GALNT1, BLM, AKR1C3, SCARB1,
DKK1, DCBLD2, MYCBP, TBC1D4, DNASE2, CRLF3, NDFIP1, TPMT, ARMC10, MRPS34, PREX2, WTAP, HINT3, ANTXR1, RBX1, GTF2H1, GLA, NDUFA12, ABHD11, NDUFA2, AACS, TMA7, CNIH4, TNFRSF10A, COX6C,
PPIL4, FAIM, COL1A1, IGLL1, BET1, MEA1, SLC20A2, ARSA, LPCAT4, TIMM23B, BCL2L1, NDUFB8, LAS1L, SETD7, MRPL10, QTRT1, PARN, AKR1C4, BSDC1, EXOC8, DCAF8, DNAH9, SLC44A1, NSUN5, TIMM23,
NCOA7, NGDN, TNFAIP8, PPM1F, ACBD5, OTUD7B, PDP1, TMEM14DP, ATP2C1, CHD3, RDH14, CD70, MXRA7, MSRB3, ELP2, DPY30, RINT1, EIF2B5, ISOC2, IFT20, YARS2, TMA7B, HSPG2, SPCS3, TBC1D22B,
NDRG1, QRSL1, TMEM14C, LAMA5, SCD, PLP2, TAF8, MRPS23, NBAS, LIG4, TGOLN2, URI1, DNAJC2, PPP3CA, YME1L1, LRBA, HELLS, COA6, DOCK7, TNFRSF10C, FIP1L1, RIF1, TP53, RAB4A, TRMT5,
PLCH2, CALB2, EVPL, GRN, CHERP, STAMBPL1, HS1BP3, KCTD9, SAMHD1, EIF2AK4, RRP12, NCAPH, RUFY1, CD276, PDRG1, RPIA, COMMD1, HMG20A, CHTOP, KIF18A, NUP50, DDAH2, BRAT1, PAIP2, XTBD1,
RPAP1, NOM1, GALM, CDK4, UQCC3, HSDL1, LAMB3, MNAT1, TRIM32, PAF1, PIN4, DNAJC3, PPOX, DSC1, DDX20, NUP85, KCMF1, TRAPPC4, PUS1, CENPF, PDXDC2P, HMOX1, CWC15, ECSIT, RGS10,
CYB5A, TNFRSF10B, DPH5, ENY2, LIPA, STX18, FNDC3A, PTGDS, NSUN5P2, RTTN, MTX3, TPX2, CLU, AZGP1, CNOT2, DRG2, RETSAT, TMEM258, ALKBH5, TRIM56, ABCC4, SERPINB3, CHAF1B, YY1, AKR1C2,
TMEM14B, ARIH2, AKT1S1, GCSH, SSU72, LOXL2, LTN1, ELOVL5, POLE4, AUP1, CCDC134, PURA, NDUFB5, UBFD1, MRPS21, TAX1BP1, SDF2, PPFIBP1, DYNC2H1, NUP153, PRKAR1B, FCHO2, AKR1C1, ATP13A1, TNFRSF10D
